Set: ECD
Species: Homo sapiens
Database: Harmonizome dataset Pathway Commons Protein-Protein Interactions
Description: ecdysoneless homolog (Drosophila).  (NCBI Entrez Gene Database, 11319)
Link: http://www.ncbi.nlm.nih.gov/gene/11319
Set type: interacting protein
Association: protein-protein associations from low-throughput or high-throughput protein-protein interaction data
Measurement: association by data aggregation

Genes (66):
- AAR2 (AAR2 splicing factor)
- AQR (aquarius intron-binding spliceosomal factor)
- BCAS2 (BCAS2 pre-mRNA processing factor)
- C9orf78 (chromosome 9 open reading frame 78)
- CCDC12 (coiled-coil domain containing 12)
- CD2BP2 (CD2 cytoplasmic tail binding protein 2)
- CDC5L (cell division cycle 5 like)
- CRNKL1 (crooked neck pre-mRNA splicing factor 1)
- CWC15 (CWC15 spliceosome associated protein)
- DDX23 (DEAD-box helicase 23)
- DHX15 (DEAH-box helicase 15)
- DHX35 (DEAH-box helicase 35)
- DHX38 (DEAH-box helicase 38)
- EAPP (E2F associated phosphoprotein)
- EFTUD2 (elongation factor Tu GTP binding domain containing 2)
- EWSR1 (EWS RNA binding protein 1)
- FBXL2 (F-box and leucine rich repeat protein 2)
- HNF4A (hepatocyte nuclear factor 4 alpha)
- HSP90AB1 (heat shock protein 90 alpha family class B member 1)
- ISY1 (ISY1 spliceosome associated protein)
- LSM4 (LSM4 homolog, U6 small nuclear RNA and mRNA degradation associated)
- NAA38 (N-alpha-acetyltransferase 38, NatC auxiliary subunit)
- NCDN (neurochondrin)
- NR3C1 (nuclear receptor subfamily 3 group C member 1)
- PAXBP1 (PAX3 and PAX7 binding protein 1)
- PLRG1 (pleiotropic regulator 1)
- PPIE (peptidylprolyl isomerase E)
- PPIH (peptidylprolyl isomerase H)
- PPIL1 (peptidylprolyl isomerase like 1)
- PRPF19 (pre-mRNA processing factor 19)
- PRPF31 (pre-mRNA processing factor 31)
- PRPF6 (pre-mRNA processing factor 6)
- PRPF8 (pre-mRNA processing factor 8)
- PSEN2 (presenilin 2)
- PSMC3 (proteasome 26S subunit, ATPase 3)
- PSMC5 (proteasome 26S subunit, ATPase 5)
- PSMD1 (proteasome 26S subunit, non-ATPase 1)
- PSMD2 (proteasome 26S subunit ubiquitin receptor, non-ATPase 2)
- RSRC1 (arginine and serine rich coiled-coil 1)
- RUVBL1 (RuvB like AAA ATPase 1)
- RUVBL2 (RuvB like AAA ATPase 2)
- SART1 (spliceosome associated factor 1, recruiter of U4/U6.U5 tri-snRNP)
- SKP1 (S-phase kinase associated protein 1)
- SKP2 (S-phase kinase associated protein 2)
- SNRNP200 (small nuclear ribonucleoprotein U5 subunit 200)
- SNRNP27 (small nuclear ribonucleoprotein U4/U6.U5 subunit 27)
- SNRNP40 (small nuclear ribonucleoprotein U5 subunit 40)
- SNRPB (small nuclear ribonucleoprotein polypeptides B and B1)
- SNRPD1 (small nuclear ribonucleoprotein D1 polypeptide)
- SNRPD2 (small nuclear ribonucleoprotein D2 polypeptide)
- SNRPD3 (small nuclear ribonucleoprotein D3 polypeptide)
- SNRPE (small nuclear ribonucleoprotein polypeptide E)
- SNRPG (small nuclear ribonucleoprotein polypeptide G)
- SNU13 (small nuclear ribonucleoprotein 13)
- SNW1 (SNW domain containing 1)
- SYF2 (SYF2 pre-mRNA splicing factor)
- TFIP11 (tuftelin interacting protein 11)
- TP53 (tumor protein p53)
- TSSC4 (tumor suppressing subtransferable candidate 4)
- TTC27 (tetratricopeptide repeat domain 27)
- TXNIP (thioredoxin interacting protein)
- UBC (ubiquitin C)
- UBD (ubiquitin like modifier D)
- USP39 (ubiquitin specific peptidase 39)
- XAB2 (XPA binding protein 2)
- ZNHIT2 (zinc finger HIT-type containing 2)
